Zfp105 (zinc finger protein 105)
Mus musculus, DoRothEA, low-confidence levels D and E

Confidence scale: A (highest, curated) to E (lowest, predicted from motifs or co-expression)

Confidence E, positive mode of regulation (571):
Tma16, Brix1, Emc1, Usp10, Ebna1bp2, Wdr53, Trmt6, Bfar, Lcmt2, Psmc4, Cnih4, Tasor2, Zfp763, Tor3a, Alyreffm1, Pus7, Uggt1, Pdap1, Commd2, Ttpal, Hnrnph2, Pnpt1, Med1, Bpnt2, Eef1e1,
Wiz, Clp1, Ddx10, Zfp78, Ppil1, Xrn2, Desi1, Nars1, Nup35, Plaa, Ran, Pa2g4, Gtf2e1, Mios, Nolc1, Trmt5, Grwd1, Ap3m1, Brap, Mterf3, Tmem127, Qtrt2, Dnm1l, Fbxw2, Mkrn2,
Ppat, Pbrm1, Mief1, Actl6a, Snrpb2, Gemin5, Iws1, Myd88, Haus2, Snx11, Timm23, Rrs1, Zfp65, Trim35, Gnl3, Psma5, Entpd7, Ado, Ciapin1, Nup88, Polr3a, Fbxo28, Nup188, Alyref2, Srp68,
Fbxo5, Ogfod1, Gfod2, Slc30a6, Utp14a, Atg4a, Fastkd2, Letm1, Ube2f, Nudcd1, Fubp3, Mettl8, Sdad1, Mesd, Ptrh2, Ypel3, Ywhag, Usb1, Sir2l1, Nup205, Slc35b1, Cebpz, Gng10, Ercc8, Taf13,
Seh1l, Ube3c, Noazfp, Txndc9, Zcchc24, Tmem185b, Amd1, Gmps, Harbi1, Tmem167, Bccip, Psma1, Rrp15, Pphln1, Eif3j1, Rlim, Rpf2, Gpn2, Ythdf2, Nop56, Aagab, Mrps35, Mtrr, Cct6a, Btbd1,
Lyrm2, Anapc7, Dhx9, Zfp281, Tmem33, Nifk, Nufip2, Twnk, Rrp1b, Ldaf1, Ccdc43, Cog2, Ssh1, Snapc5, Tars1, Rslcan18, Taf1b, Rpp40, Hnrnpf, Timm17a, Srp19, Sppl2a, Strap, Exosc2, Vps37a,
Gatc, Gnpnat1, Rpp14, Noc3l, Bzw1, Alyref, Ltv1, Cstf2t, Timm22, Vma12, Aimp2, Lsm1, Btbd10, Heatr3, Tomm70a, Wdr3, Wdr4, Atg4a-ps, Nat10, Cpsf2, Mpv17l2, Calu, Hnrnpab, Fastkd5, Opa3,
Wdr43, Ttl, Rpf1, Nip7, Polr1b, Gpatch4, Aen, Tinf2, Ece2, Ddx1, Hars1, Csrnp2, E2f6, Amd2, Urb1, Syncrip, Rad23b, Kpna2, Mphosph10, Ube2j1, Polr3d, Utp4, Cltc, Mettl2, Tiprl,
Twf1, Nkiras2, Ublcp1, Msantd4, Zcchc17, Thumpd3, Elavl1, Vbp1, Mcmbp, Pdhb, Nom1, Bms1, Smu1, Cct8, Gdap2, Taf2, Ftsj3, Ripk1, Tigar, Sco1, Nipa2, Srpk3, Ino80, Psmd14, Snrpd1,
Ube2v2, Abcc4, Sf3a3, Cct7, Nsun4, Steap1, Zcchc10, Naa15, Xpo5, Lrr1, Csnk1g1, Dcaf17, Nol11, 3110001I22Rik, Armc8, Heatr1, Tpd52l2, Mtmr9, Eif1ad, Zfp202, Zmpste24, Ranbp6, Nsmaf, Ndc1, Otud6b,
Utp23, Sec24a, Bysl, Zbed4, Polr2d, Tomm40l, Copb1, BC005537, Slc35b4, Polr1c, B230219D22Rik, Parp1, Shq1, Derl1, Slc39a7, Urb2, Psmd1, Ppp1r8, Uevld, Wdr36, Cdc123, Eif4g2, Rbm8a2, Mrto4, Eif3j2,
Riok2, Ap1s3, Psme3, Mrpl47, Eloa, Rnaseh1, Trp53rka, Eif2s1, Fbxo45, Coq10b, Mrpl3, Klhl18, Inip, Dph2, Mta2, Prpf4, Senp1, Lyar, Tmem70, Eaf1, Dcaf10, Ints12, Srfbp1, Ilf2, Rpl7l1,
Zfp941, Suv39h2, Ccdc86, Xpot, Nsf, Btf3l4, Kctd10, Ywhab, Yrdc, Ddx19a, Cebpg, Dnajb11, Prcc, Degs1l, Hcfc1, Dctn5, Pgam5, Supt16, Rbm8a, Utp14b, Slc30a5, Wsb2, Exosc3, Isg20l2, Bag5,
Caprin1, Aar2, Eri1, Zdhhc5, Mrpl19, Nus1, Alg2, Ppan, Gart, Cct5, Med20, 6030458C11Rik, Fastkd3, Ferry3, Etf1, Ruvbl1, 1600014C10Rik, Tm9sf1, Toe1, Zw10, Dph3, Abt1, G3bp1, Gnl2, Ssr1,
Trnt1, Ddx20, Ak2, Hspa4, Pak1ip1, Lsg1, Ssb, Polr1a, Cct2, Wdr89, Ap4e1, Rrp36, Bend3, Pum3, Kpna1, Rnf6, Prelid3b, Iars1, 4930453N24Rik, Tsr1, Zfp398, Kctd5, Gosr1, Tmed6, Champ1,
Ncbp2, Tmx1, Utp3, Adsl, Pwp1, Dnajc3, Wdr77, Tyw2, Mtf1, Mrps17, Ankrd40, Prmt5, Cenpn, Cul2, Larp4, Dnajc25, Mrpl50, Rabl3, Nup98, Faf2, Lins1, Tsen15, Arel1, Abcf2, Mtpap,
Slc9b2, Smim13, Fkbp14, Trp53rkb, Tfam, Osbpl11, Pdcd11, Psmd12, Nucleolin, Wdr46, Tnfrsf1a, Grpel1, Llph, Eif3b, Zfp317, Ipo4, Psma4, 1700123O20Rik, Rae1, BC003965, Mars2, Zfp146, Gclm, Gorasp2, Mlec,
Mrps16, Ei24, Pus1, Snrnp40, Dnttip2, Trmt10c, Tubb6, Dhx33, Magoh, Tsfm, Nufip1, Pdcd2, Zfp551, Zpr1, Cct3, Sprtn, Srp72, Gtpbp4, Ippk, Ldha, Lap3, Gosr2, Tuba1b, Srrd, Pus3,
Degs1, Slc25a44, Actb, Mapre1, Rtl6, Mars1, Utp11, Gtf3c4, Eif4e, Arl8b, Sec23ip, Lsm12, Zfp800, Abce1, Zbtb8os, Bzw2, Ccdc47, Psmd6, Ube2g2, Ice1, Gar1, 5730409E04Rik, Coa4, Ddx19b, Socs4,
Fam98a, Zfy1, Fam222b, Ddx21, Senp3, Ccnj, Trappc13, Eloc, Dhx29, Psmc2, Glrx3, Tmem165, Smim12, Dnajc8, Snx19, Kpna4, Nsun2, Pprc1, Utp15, Eef2kmt, Tmem39a, Mtrf1l, Dcun1d5, Gfm1, Dimt1,
Nop14, Hspa14, Gpn1, Poglut1, Copb2, Umps, Dync1li1, Txlna, Usp38, Hccs, Mettl1, Riox1, Luzp1, Sephs2, Eif2b3, Atp6v0a2, Crk, Brms1l, Hat1, Ap5m1, Parg, Nup93, E2f4, Psma3, Dnajc7,
Pop1, Nol6, Vcp, Pno1, Ctps1, Tsn, Nol10, Pinx1, Emc8, Slc25a32, Pigw, Dnajc2, Eif4h, Pmm2, Zfy2, Hdac2, Ddx52, Icmt, Timm10b, Nanp, Riok1, Ddx18, Panx1, Hdac5, Mak16,
Slc39a9, Dhx8, Tgs1, Arcn1, Lrrc59, Ncoa5, Chuk, Dcaf13, Pde12, Eid2, Coa7, Acly, Mis12, Polr3f, Utp20, Yme1l1, Cops3, Wdr12, Phf5a, Hspa13, Gpr180
